# positive regulation of interferon-alpha production

Organism: Canis lupus familiaris
Source: Gene Ontology annotations
Aspect: biological process
Evidence codes: IBA biological aspect of ancestor; IEA electronic annotation; ISS sequence or structural similarity

Any process that activates or increases the frequency, rate, or extent of interferon-alpha production.

Genes annotated directly (2):
- HSPD1 (heat shock protein family D (Hsp60) member 1): involved in, IBA
- TLR9 (toll like receptor 9): involved in, IEA; ISS

Genes annotated directly: involved in, IEA (11):
- CHUK (component of inhibitor of nuclear factor kappa B kinase complex)
- DHX36 (DEAH-box helicase 36)
- DHX9 (DExH-box helicase 9)
- IRF3 (interferon regulatory factor 3)
- MAVS (mitochondrial antiviral signaling protein)
- NMBR (neuromedin B receptor)
- PTPN22 (protein tyrosine phosphatase non-receptor type 22)
- SETD2 (SET domain containing 2, histone lysine methyltransferase)
- TLR3 (toll like receptor 3)
- TLR4 (toll like receptor 4)
- TLR8 (toll like receptor 8)

Identifier: GO:0032727
Synonyms: up regulation of interferon-alpha production; up-regulation of interferon-alpha production; upregulation of interferon-alpha production
Parent terms: is a positive regulation of type I interferon production; is a regulation of interferon-alpha production
Regulates: positively regulates interferon-alpha production
